# POU4F3 (POU class 4 homeobox 3)

Organism: Homo sapiens
Source: ChEA3 tissue library, heart
Content: genes co-expressed with the factor in samples of this tissue

Co-expressed genes (300):
RP13-346H10.2, CTB-60E11.11, UBE2DNL, H2AP, AC073091.2, CYCSP17, IGHV3-16, RP11-494I9.1, NIFKP3, OR7E122P, RP11-698E18.1, RP11-75A9.1, OR4A12P, RPL26P31, NDUFS5P1, RP11-353J17.3, RP11-185O21.1, CTAGE16P, RP1-81D8.4, AC092646.1, RP1-154J13.3, RP11-753E22.3, OR8B8, ENTR1P1, AP001342.1,
RP5-901A4.4, RP11-62L10.1, RAC1P7, RP11-368P15.1, RPS27P22, RP11-846F4.10, HMGB3P30, RP1-34B20.19, SAGE4P, FKBP1AP3, KRT18P67, CAPNS1P1, RPS7P9, QTRT1P1, UQCRBP2, RP11-959F10.6, RP11-392E22.3, CTD-2526L21.3, CTD-2266L18.1, BIN2P1, ZFYVE9P1, RFPL4AP6, GSTM5P1, RP11-340I6.4, OR8G3,
CYCSP27, RPL12P48, OR5AW1P, AC027124.2, GLULP3, GAPDHP56, RP11-817O13.1, CTD-3116E22.6, AC007326.12, HMGB3P13, YY1P2, APOOP4, RP11-128A6.3, MAGEC1, OR5B12, RP11-598O12.1, RP11-597K23.1, RP11-472F14.4, DASS-23B5.2, RP11-736I10.2, KRT16P4, FMO8P, PABPC1P8, RP11-303G3.9, SPANXN4,
IGHV1OR16-3, RP11-302F12.1, RP11-56L13.4, UQCRHP1, RP11-446P9.1, PSAT1P2, FGFR3P1, SAPCD2P1, RP11-478C6.4, HSBP1P2, RP11-332E19.1, LINC03043, CCDC185, AK3P4, RP11-77G22.2, CTC-320C6.1, OR9R1P, SPINK8, GLYATL1B, IPPKP1, SMCO4P1, PSAT1P4, ETF1P3, RP11-398A8.1, NDUFS5P5,
OR5P1P, AC136352.2, PSMA6P3, TRBV7-4, MRPS16P1, MTATP6P17, RP11-38O14.5, OR13D2P, NANOGP3, OR8G1, RP11-335F8.2, RP11-316E14.2, RP11-603B13.1, RP1-305G21.1, RPL30P10, RP11-609L3.1, RP11-689E3.2, DUXAP6, RP11-372K20.1, SERPINB8P1, C2orf69P1, RP1-81D8.5, SALL1P1, RP11-5A11.1, OR4D6,
CTD-2218K11.3, LPCAT2BP, KRT16P5, PHF5AP1, ANKRD60, RP11-556G22.1, RP11-497J7.2, UBE2NP1, NMNAT1P2, RP11-317G22.2, OR2M3, RPL7P29, TMT1AP1, OCM2, RP11-554D14.5, AC012493.1, WI2-2334D6.1, RP13-213K19.1, AIMP1P2, NMNAT1P3, RP11-88L20.1, DYNLL1P2, RP11-417D4.1, FGFR3P6, RP11-476B13.2,
PEBP1P1, VTA1P1, AC079987.2, AC104698.2, TMSB10P2, RPS3AP35, OR7E121P, RP11-169D4.4, AC006262.11, UBE2Q2P4Y, UBE2Q2P5Y, RP4-551E13.2, TRBV13, RP11-382N13.4, RP11-710N8.3, RP11-561C5.7, NXF2, AC007204.3, CNN2P12, ZNF705CP, RP11-959F10.4, RP11-270L13.1, CTD-3066C23.1, HTR3C, RP11-807H22.5,
RP5-908D6.1, IGKV2OR2-7, IGKV2OR2-7D, AC092642.1, IGBP1P3, PRELID1P2, ANP32CP, GLDCP1, RP11-390F10.3, RP11-75A5.1, GOLGA6L16P, RPL31P53, RP1-253B10.2, AC137527.2, OR1G1, RP11-775A1.2, OR8G7P, OR10D3, RPL19P1, RP11-580P21.1, C11orf98P1, CST9LP2, IL22, MIPEPP2, AC006466.5,
SLC29A4P1, OR8D1, RP11-573G6.2, RP11-529O20.2, RP5-1170D6.1, BIRC8, SNRPEP3, CBLL2, RP11-747H12.5, CASP3P1, RP11-474C8.5, KRT17P3, AF003529.2, RP5-1128N12.2, OR7E55P, PRELID3BP11, RP11-98L5.4, RP11-566F5.1, TRAV35, OR11Q1P, KNCN, VPS25P1, RP5-1100H13.3, PLEKHG7, AK6P2,
FAM47C, TUBB8P10, GHC-1077H7.2, IGHV3OR15-7, GNG10P1, SRD5A3P1, CTD-2351A8.1, RP11-174E22.2, UBE2V1P9, NTF6A, TRAV23DV6, RPL19P18, BCRP4, AC006499.3, MTHFD2P2, RP11-726G23.12, RP11-132E11.3, VDAC1P9, AC027124.3, GCNT1P5, RP11-1003J3.1, RPL17P12, RP13-619I2.2, IGLCOR22-1, PPY2P,
SLC9A3P1, RBMXP1, KLF8P1, SPO11, RP11-427E4.1, RP11-359H18.2, PPIAP27, RPSAP64, AC008173.1, OR2L3, SPANXN5, MTHFD2P5, EIF4EBP2P3, RP11-358N4.3, ABITRAMP1, PABPC1P9, EIF4BP4, TOMM22P4, KRTAP21-4P, RP11-97F8.1, AC103563.6, GAGE12H, IGKV2-10, OR10Z1, OR1D2,
RARRES2P9, RP11-163O19.11, RP5-905H7.6, RPS3AP17, SPRR4, TSPY25P, ZNF734P, BCRP8, RP11-629O4.1, OR52E8, RP11-963H4.2, RP11-293G6__B.8, RP11-10F11.3, ARMC8P1, OR2T11, AC005008.3, OR13C4, RAB28P1, SUMO2P6, RP11-767C4.1, CTC-352P4.1, RP11-119F7.6, LIPK, RPS17P17, AC018880.2
